# PD227821

Organism: Homo sapiens
Source: Probes & Drugs

Targets (6):
- GAA (alpha glucosidase): biochemical pActivity 5.95
- LMNA (lamin A/C): biochemical pActivity 5.9
- KDM4E (lysine demethylase 4E): biochemical pActivity 4.5
- SKA: biochemical pActivity 5.42
- ALDH1A1 (aldehyde dehydrogenase 1 family member A1): biochemical pActivity 5.5
- MAPT (microtubule associated protein tau): biochemical pActivity 5.1
